# increased number of Rad52 foci during mitotic S phase

Organism: Schizosaccharomyces pombe
Source: PomBase single-locus phenotype annotations

A cell phenotype observed in the vegetative growth phase of the life cycle in which the number of sites at which the protein Rad52 (also called Rad22) accumulates is greater than normal during S phase of the mitotic cell cycle.

Genes whose perturbation gives this phenotype (8):
- cds1 (replication checkpoint kinase cds1): cds1delta (deletion, Epitope-tagged protein immunolocalization experiment data) PMID:30148840
- ctf18 (Ctf18 RFC-like complex subunit Ctf18): ctf18delta (deletion, microscopy) PMID:18045993
- hhf2 (histone H4 h4.2): hhf2-KR (amino_acid_mutation, Not assayed or wild type, microscopy) PMID:30992049
- mst1 (histone acetyltransferase, KAT5 family Mst1): mst1-L344S (amino_acid_mutation, Not assayed or wild type, microscopy) PMID:30992049
- rad1 (checkpoint clamp complex protein Rad1): rad1delta (deletion, Epitope-tagged protein immunolocalization experiment data) PMID:30148840
- swi3 (replication fork protection complex subunit Swi3): swi3delta (deletion, Epitope-tagged protein immunolocalization experiment data) PMID:15367656
- ubp2 (ubiquitin hydrolase Ubp2): ubp2-NES (fusion_or_chimera, Not assayed or wild type, microscopy) PMID:27151298
- vid21 (NuA4 histone acetyltransferase complex scaffold subunit Vid21/Eaf1): vid21+ (wild_type, Knockdown, microscopy) PMID:30992049

Identifier: FYPO:0005296
Synonyms: increased number of Rad22 foci during mitotic S phase; increased number of Rad52 foci during mitotic S phase during vegetative growth; increased number of Rad52 foci during S phase of mitotic cell cycle
Parent terms: is a increased number of Rad52 foci during vegetative growth
